# regulation of cardiac muscle tissue development

Organism: Homo sapiens
Source: Harmonizome dataset GO Biological Process Annotations 2015
Set type: biological process

Any process that modulates the frequency, rate or extent of cardiac muscle tissue development. (Gene Ontology, GO_0055024)

Genes (46):
DKK1, RBPJ, ADRB1, WNT2, GJA1, HDAC2, MYOCD, SAV1, FGFR1, NOG, FGF9, WNT3A, PRICKLE1, LRP6, CAV3, CDK1, GATA4, NRG1, JPH2, BMP2, TBX5, EFNB2, PI16, HEY2, FGFR2,
BMP4, FGF8, FGF20, GSK3A, COL14A1, AKAP6, GATA6, TP73, MEF2C, TBX20, FGF3, ERBB4, GREM1, NKX2-5, FGF2, RBP4, TGFBR2, CCNB1, NOTCH1, BMP10, TBX2

Link: http://amigo.geneontology.org/amigo/term/GO:0055024
